Organism: Mus musculus (genes given as human orthologs)
Source: Harmonizome dataset Allen Brain Atlas Adult Mouse Brain Tissue Gene Expression Profiles
Set type: tissue
Association: gene-tissue associations by differential expression of gene across tissues
Measurement: gene expression by in situ hybridization

High expression (155):
CABP2, FUT2, SLC22A24, CCNE1, FARP1, MAP2, NEGR1, GNB4, PIP4K2C, NR0B1, KCTD11, TAFA2, CATSPERB, C12orf71, CENPT, TMEM40, LANCL2, IL12A, NMT2, SPEG, CS, TFEC, NDRG4, CNGA1, SELENOW,
CRACR2A, ST14, DNAJC10, ACY1, IDH3A, ARL6IP5, SLC35A4, TAS2R31, SNRPB2, PDE6B, CDC37, ZNF830, PIBF1, ACTG1, JDP2, TRIM9, MELK, PTGS1, PIF1, TRIM50, ZBTB14, HSBP1, HMGCR, SLC22A1, PTPN6,
BET1L, GNB5, CALN1, ATOH8, PDGFC, SIGLEC10, RARB, NEU3, KRT24, IVNS1ABP, DDA1, TNFRSF8, STK26, PHYHIPL, PRKCQ, VAMP2, CCN2, OXTR, PRRC1, GARIN2, RTN4, TMEM120B, C1QTNF4, SYNDIG1L, CYLD,
SLC39A11, NAGK, PAWR, ARPP21, RRAD, UBE2Q1, MTARC2, KICS2, TENM4, SERPINA9, TOMM70, PDE7B, SPATS1, CDKN2A, HAS2, MIS12, RASD2, TYROBP, SLC2A2, MUC20, FEM1A, VSTM2B, CDK5R1, SLC17A4, PCSK9,
DRD1, CMPK1, MPDU1, PSMB5, TACR1, HRAS, ROBO2, SNX18, HS3ST2, AFG1L, CCDC148, LIPG, ZNF688, GIT1, GPRIN3, ELK3, A1CF, CLEC7A, TMEM247, DKK2, PUM1, DOCK3, MAN2B1, RPS6KA5, NIFK,
STRN, BBIP1, PRKCI, SLC25A43, PDZRN3, CWC25, IGSF21, PPFIBP1, ZNF777, EPHA3, LRRK2, TSPAN13, CHMP1B, CCDC54, PABPN1L, AP3S1, SLC30A7, PPP1R1B, ADD1, RUNX3, ADAMTS8, ZNF446, LARS1, SORBS2, NFYA,
TWIST1, SORCS2, PRKAR2B, RTN1, PHF21B

Low expression (280):
TNFSF13B, RNF212, FANCC, FGF17, AP5B1, TTC38, SLC16A3, CETN1, ARMH1, GFRAL, ZNF559-ZNF177, NLRP3, ICMT, MTUS2, MEX3C, SUN3, NUPR2, SYT8, LCTL, LGALS3BP, HEMK1, PUDP, TLR7, KRT81, LVRN,
MAEL, KNDC1, PCYT1A, GJB6, ARHGAP12, AMBN, COL4A6, UBE2U, OR1M1, ATP7A, LCN9, SLC25A31, HTR2B, HYCC2, PALS1, SALL4, PROM2, NID1, WNT2B, PLA2R1, LY6G5B, CRYGN, SPAST, MMP23B, MAP3K1,
DBX1, RPTN, ITGA8, SLC1A7, SYTL3, ACADL, FERMT3, GHRH, SLC35E4, MRPS11, ZNF24, GNPDA2, TMEM232, C1orf50, HEMGN, TMEM190, LPXN, OR51E1, LAPTM4A, BLOC1S5, CSTA, NRBP1, RGS9BP, GUCY2C, TAF9B,
ATP7B, KRT34, TAS2R13, CEP162, CDKN3, TSTD1, LPO, KNTC1, SREBF1, RERE, XRCC2, ADGRV1, MUSTN1, APOBEC4, RNF213, CES4A, RGSL1, RILP, KCNJ8, CLDN4, CXCL6, PCDHB2, PPIE, OR3A3, WNT6,
ITGB3BP, TIE1, PAPPA2, DYDC2, CTIF, TEAD1, LRP2, NKAIN3, PGGHG, NDUFA1, C5orf63, C8orf58, SOX13, SMC6, PHLDB2, TOMM34, HYKK, TMEM145, TMPRSS11E, PSME3, MYB, GPC6, AIFM3, PRKRA, PLG,
ISCA2, OR52B2, TMEM258, LGI4, TSPAN8, TXLNG, ZNF567, NKAIN4, RUSF1, CYP2C8, ERMARD, TTC4, DVL3, TP53BP2, PLA2G2D, CHTF18, IL27RA, TRMU, CAVIN1, NOTCH2, ANXA1, CCDC120, EPHB3, LZTFL1, TAFAZZIN,
HHAT, MRPS15, SPTSSB, HCN4, TOM1L1, CLIC3, UBE2L6, LEO1, NFYC, STIP1, AKAP12, OR51S1, ARID5B, PAQR6, ACSM4, VAV1, IQSEC1, ITIH3, PIM3, ZNF286A, CFAP97, VAMP1, NDUFC1, DNAH5, KCTD5,
EPCIP, SLC13A3, ANXA4, SPARCL1, SPSB2, P2RY1, TSC22D3, UBASH3A, CD14, SKIDA1, TESPA1, MAVS, ONECUT1, CTRC, MRO, ITGA2, WDR31, SPICE1, KAT5, ABCA12, ENDOG, RTEL1, GP2, SDSL, DDX55,
SLC39A12, SLC39A13, SPTLC3, GALE, B3GALNT2, PALS2, HCCS, HUS1, PRRG4, LIG3, HERPUD1, TPRA1, NTN4, AICDA, ATP13A2, NAGS, STAT3, NME8, RELA, DSG3, OR2B11, XAB2, SLC25A10, SLC4A9, CAPRIN2,
CDH19, ACBD7, TMEM61, IKBIP, PDP2, CFAP65, VARS1, IL1R2, AXDND1, TMEM80, MTHFD1, OSBPL1A, PSMD5, CD151, PSMF1, SDAD1, PCM1, CMTM8, NLRP12, DIO1, FCHSD2, RANBP1, ANKRD55, CHPT1, MPI,
AGBL1, SPR, CRLF2, ALDH7A1, PARVA, ARHGAP6, PEX7, STK36, ALDOC, PAK4, ANO10, GRM6, DNAH7, KCTD8, COL13A1, CFL2, CD84, ZBTB49, TTLL8, CIB1, PAQR8, PSMC2, C16orf90, BICC1, DNAH12,
PKP3, GPC4, PRLR, SNX14, MARCO

Gene list: ventral endopiriform nucleus
